Organism: Homo sapiens
Source: Harmonizome dataset TISSUES Text-mining Tissue Protein Expression Evidence Scores
Set type: tissue
Association: protein-tissue associations from automated text-mining of biomedical literature
Measurement: association by text-mining

Genes (576):
AANAT ASMT LHB SAG TPH1 CRX CREM RHO AGAP2 PTH AMT FOS NAT1 CHAT CRY1 VIP SYP GAST TH PER2 RORB RBP3 NAT2 NPY PDC
TFF2 OPN4 GNRH1 SST TAC1 CHRNA4 BHLHA15 GUCY2D MTNR1A FOSL2 CCK ADCYAP1 NPS CRY2 ACHE CHRNA5 DIO2 AVP CHGA MTNR1B CLOCK PGC CASR IMPG2 POMC
PER1 CREB1 ENO2 MAOA PRL DBH CALCA CALM3 CALM2 CALM1 GRK1 GFAP PER3 GUCY2C NPR1 RCVRN CA4 DNAH8 GPR50 CALB2 TECTA TRH CBLIF OTX2 ADCY2
PCDHA7 OPN5 KISS1 CHRNA3 SLC17A7 CCKAR CHRNB4 NGF INS SLC17A6 RAB3D SLC18A3 PDE2A GNRH2 MAOB MUC6 CALB1 MARCHF7 LEP NRSN2 SAMD7 CCKBR SVOPL PDYN OPRM1
KCTD12 SCAMP4 ULK2 MPP4 HCRT NPPA PCNA BMAL2 SSTR1 RHOD HTR5A RORA SUCLG2 ATP4A SV2B GPX5 DDC GPX4 PAH ZFP2 SOD2 GPX1 PTK7 PRKG2 GAD2
ADRB1 PPEF1 UNC119 CA13 CRH GPR151 CNGA1 ACP3 NTS EIF2S3 GBX2 SSTR2 SLC9A4 DBT SVOP ESR1 GTPBP1 AIPL1 ATP12A HNMT OXT HDC BSX SYT13 CSNK1E
SORBS2 ANAPC16 TSPOAP1 LEPR OPRL1 BCS1L NR4A2 COPS3 SV2A GDF1 LIPI TPH2 PDCL ANKRD49 GLB1 DDO ZMYND19 CHIA CABP1 NMU STK33 NDUFA8 REN GRIA1 DNPEP
PNMT FOSB KCNJ15 SSTR3 TAC3 FBXW10 LRATD2 CPLX1 CTSE GAL GDF10 RAB8A KISS1R NPPC RASGEF1A AFP MNX1 RUNX3 TACR3 TACR1 MGAM CASP3 GJB1 GDI2 IL2
CADPS GRIK5 RS1 SNED1 RAX RASGEF1B MATN3 GRP TDO2 BAX AURKC GCG NPTX2 PCP2 PPM1F GNA15 MARCKSL1 RAB26 INSR ZNF503 HNRNPR GNA11 COMT VIM EDA
BHMT2 PTHLH SLC18A2 ALPG ALPL ALPP SLC17A1 RELN GPR79P PPP5C SYT1 CAT FRS3 PGA4 PGA3 TBCE RLBP1 NTSR1 CYLD NES FGFR4 ATP4B VEZT ABCE1 ACSM3
PRKAR2B SAP30BP RRH CPLX3 GSR SNAP23 NRL CA14 PPP6C GHRL TGFBR1 RAB2A JUN PPP3CC GSDMB DNTT CA1 EIF3K DES PPP2CB AQP4 SIK1 CPLX2 SLC17A9 PVALB
PENK IL1B ADCY8 MUC5B SLC10A4 GHRH MC3R PPP1CB SLC32A1 CNTN6 NPAS2 NETO1 BHLHE41 ADRA1B NCAN PPP3CB DAGLB NEUROD1 SDHD SCGN ODC1 PPP1CC ADPRH RHAG ZC3H12D
PNLIP BMP8A SNAP25 PPP3CA ASPM GRIA4 KIF3A GPR139 TYR HTR1A FXYD6 SLC6A4 PDE4A RGR RIC8A DRD4 TNF PYY PPP4C ALB NR3C1 PNOC IGF1 HSPA4 PPP1CA
SPA17 NTNG2 ACKR5 PDE10A ERO1A GSDMA BDNF TUBA1A FGFR1 NOVA1 PAX6 MBNL2 TAS1R2 APC2 AGT AKAP8 PITX2 ALG1 RGMA VDR NUB1 PPP2CA NGFR INA AQP12A
ARR3 CD4 HTR2C GLYATL1 RAB28 PORCN LGALS4 LMO3 TP53 CDC73 LDHAL6B NCALD FGF22 TFRC GNAT2 C1QTNF5 ACE GUCA1B MEN1 RESP18 BCHE SCTR GRIK1 CDIPT ASIP
HPCAL1 LDHB STXBP1 OTP SDF4 SAMD11 RICTOR NMNAT2 SEMA3D SLC6A15 SULT4A1 KCNC1 KCNIP4 NCBP1 MARCKS SULF1 KLHL27 FGFR2 CDH8 FGF1 HSPB8 WIF1 MSI1 KCNN3 PSAP
GRM7 CTSL SOD3 EPHA5 TCF7 ARF6 NGB SPG7 IL18 TCF7L2 MED12 SSTR5 PRDX3 PEBP1 WNT2B IQGAP2 SYNCRIP TGFA HRH2 TACR2 ADCYAP1R1 KIF5C KCNMA1 SYNPR GAGE12F
ABCC11 MAL2 PRPH2 RAB3C MUC2 REG4 NTN1 RPIA PITPNB PCP4 BTNL2 GPR3 POU4F1 PITPNA PLCH2 GNB5 PPP1R1B SEMA3F HCN3 UNC5A GALNT12 ACAT1 SLC6A7 MMP10 CRMP1
SPON1 DPP6 NCOA1 WNT7B TAS1R1 GRM2 ATP2B3 TNR KCNG1 NLRP5 MUC3A LEFTY1 KCNB2 VAMP2 GSTT2 FABP1 LMO1 PCBP1 XPR1 GSTT2B RGS7 ANOS1 NAPEPLD CA12 CDX2
RELA PCBP2 ERBB4 MC4R SRR ID1 HNRNPL SLC30A5 F2RL1 PPY HOXC4 H3-7 SYN2 H3-3B H3-3A MEA1 RYK RXFP3 NLN RAB25 PLA2G1B SMS AVPR1A CHGB UGCG
SLC1A3 TMPRSS11D MUC13 RXFP2 FGFR3 PKD2 PANX1 CLNK PDE7A CLDN18 PSENEN MAL RAB10 GLUD2 DST CDO1 CHRNA1 ZIC2 AVPR1B SYN3 MCM5 UNC13A PSMC6 MAP2K3 ID3
POU4F3 HTR3A NPSR1 ADM CNGB1 RLN3 KCNK4 RAB3B ACACB LIPA OLFM4 CYGB GNGT1 CORT GDI1 G6PC1 MT4 FEV PPAT ARRB1 NAT10 RGMB GAGE12I MLYCD ATAD3A
SYN1 DAGLA CDON SLC30A4 CTBP1 AP1AR ADCY3 FGF20 SH3GL2 PPP1R9B SNCB GLUD1 GRIK4 GABBR1 SCG2 DYNLT1 PDE1A TSPO OPN3 FUT2 FURIN ACOT7 PGLS SLC17A5 CDH17
TF

Set: epithalamus
The caudal part of the roof and the adjoining lateral walls of the third ventricle of the diencephalon, comprising the habenular nuclei and their commissure, pineal body, and commissure of the epithalamus. (BRENDA Tissue and Enzyme Source Ontology, BTO_0000175)
